Notch signaling pathway
Homo sapiens, Rat Genome Database Pathway Ontology annotations

The Notch signaling pathway regulates processes involved in early embryonic development. It plays an important role in cell fate determination. Target genes of Notch have been implicated in angiogenesis, somitogenesis and gliogenesis. Deregulation of the Notch signaling pathway underlies a broad spectrum of diseases and clinical conditions.

Identifier: PW:0000204
Parent terms: is a cell-cell signaling pathway; is a signaling pathway pertinent to development; is a glycoprotein signaling pathway
Child terms with annotated genes: altered Notch signaling pathway (9)
Evidence codes: EXP inferred from experiment; IDA direct assay; IEA electronic annotation; ISO sequence orthology; ISS sequence or structural similarity; TAS traceable author statement

Genes annotated directly (36):
- ADAM10 (ADAM metallopeptidase domain 10): EXP from PID; TAS PMID:17761886; ISS PMID:12354787
- ADAM17 (ADAM metallopeptidase domain 17): TAS PMID:17761886; IEA from KEGG
- APH1A (aph-1A gamma-secretase subunit): EXP from PID; TAS PMID:17761886; IEA from KEGG
- APH1B (aph-1B gamma-secretase subunit): EXP from PID; TAS PMID:17761886
- DLL1 (delta like canonical Notch ligand 1): EXP from PID; TAS PMID:17761886; IEA from KEGG; 1 more
- DLL3 (delta like canonical Notch ligand 3): EXP from PID; TAS PMID:17761886; IEA from KEGG; 1 more
- DLL4 (delta like canonical Notch ligand 4): EXP from PID; TAS PMID:17761886; IEA from KEGG
- HES1 (hes family bHLH transcription factor 1): IEA from KEGG; ISO PMID:17586813
- HES5 (hes family bHLH transcription factor 5): IEA from KEGG; ISO PMID:17586813
- HES7 (hes family bHLH transcription factor 7): ISO PMID:17586813
- HEY1 (hes related family bHLH transcription factor with YRPW motif 1): TAS PMID:12548545; ISO PMID:17586813
- HEY2 (hes related family bHLH transcription factor with YRPW motif 2): ISO PMID:11741889; ISO PMID:17586813
- HEYL (hes related family bHLH transcription factor with YRPW motif like): ISO PMID:17586813
- JAG1 (jagged canonical Notch ligand 1): EXP from PID; TAS PMID:17761886; IEA from KEGG; 1 more
- JAG2 (jagged canonical Notch ligand 2): EXP from PID; TAS PMID:17761886; IEA from KEGG
- LFNG (LFNG O-fucosylpeptide 3-beta-N-acetylglucosaminyltransferase): TAS PMID:17761886; IEA from KEGG; ISO PMID:12167404
- MAML1 (mastermind like transcriptional coactivator 1): EXP from PID; TAS PMID:17761886; IEA from KEGG
- MAML2 (mastermind like transcriptional coactivator 2): EXP from PID; TAS PMID:17761886; IEA from KEGG
- MAML3 (mastermind like transcriptional coactivator 3): TAS PMID:17761886; IEA from KEGG
- MFNG (MFNG O-fucosylpeptide 3-beta-N-acetylglucosaminyltransferase): TAS PMID:17761886; IEA from KEGG
- MIB1 (MIB E3 ubiquitin protein ligase 1): EXP from PID; TAS PMID:12530964
- NCSTN (nicastrin): EXP from PID; TAS PMID:17761886; IEA from KEGG
- NEURL1 (neuralized E3 ubiquitin protein ligase 1): EXP from PID; TAS PMID:14986688
- NEURL2 (neuralized E3 ubiquitin protein ligase 2): TAS PMID:14986688
- NOTCH1 (notch receptor 1): EXP from PID; TAS PMID:17761886; IEA from KEGG; 4 more
- NOTCH2 (notch receptor 2): EXP from PID; TAS PMID:17761886; IEA from KEGG
- NOTCH3 (notch receptor 3): EXP from PID; TAS PMID:17761886; IEA from KEGG; 2 more
- NOTCH4 (notch receptor 4): EXP from PID; TAS PMID:17761886; IEA from KEGG
- NUMB (NUMB endocytic adaptor protein): EXP from PID; IDA PMID:15492044; IEA from KEGG
- POFUT1 (protein O-fucosyltransferase 1): TAS PMID:17761886
- PRNP (prion protein (Kanno blood group)): IDA PMID:39147880
- PSEN1 (presenilin 1): EXP from PID; TAS PMID:14986688; TAS PMID:17761886; 1 more
- PSEN2 (presenilin 2): TAS PMID:17761886; IEA from KEGG
- PSENEN (presenilin enhancer, gamma-secretase subunit): EXP from PID; TAS PMID:17761886; IEA from KEGG
- RBPJ (recombination signal binding protein for immunoglobulin kappa J region): EXP from PID; TAS PMID:17761886; IEA from KEGG; 1 more
- RFNG (RFNG O-fucosylpeptide 3-beta-N-acetylglucosaminyltransferase): TAS PMID:17761886; IEA from KEGG

Genes annotated directly: EXP from PID (32):
ADAM12 CBL CCND1 CDKN1A CNTN1 CNTN6 CUL1 DLK1 DNER DNM1 ENO1 EPS15 FBXW7 FURIN GATA3 IL4 ITCH KDM1A LNX1 MARK2 MFAP2 MFAP5 MYC MYCBP NCOR1
RAB11A RBBP8 SKP1 SKP2 SPEN SSPOP YY1

Genes annotated directly: EXP from PID; IEA from KEGG (6):
- CTBP1 (C-terminal binding protein 1)
- DTX1 (deltex E3 ubiquitin ligase 1)
- EP300 (EP300 lysine acetyltransferase)
- HDAC1 (histone deacetylase 1)
- NCOR2 (nuclear receptor corepressor 2)
- PTCRA (pre T cell antigen receptor alpha)

Genes annotated directly: IEA from KEGG (16):
- CIRSR (corepressor of RBPJ and splicing regulator)
- CREBBP (CREB binding lysine acetyltransferase)
- CTBP2 (C-terminal binding protein 2)
- DTX2 (deltex E3 ubiquitin ligase 2)
- DTX3 (deltex E3 ubiquitin ligase 3)
- DTX3L (deltex E3 ubiquitin ligase 3L)
- DTX4 (deltex E3 ubiquitin ligase 4)
- DVL1 (dishevelled segment polarity protein 1)
- DVL2 (dishevelled segment polarity protein 2)
- DVL3 (dishevelled segment polarity protein 3)
- HDAC2 (histone deacetylase 2)
- KAT2A (lysine acetyltransferase 2A)
- KAT2B (lysine acetyltransferase 2B)
- NUMBL (NUMB like endocytic adaptor protein)
- RBPJL (recombination signal binding protein for immunoglobulin kappa J region like)
- SNW1 (SNW domain containing 1)
